Organism: Homo sapiens
Source: Rat Genome Database disease ontology annotations
Evidence codes: EXP inferred from experiment; IAGP association of genotype and phenotype; IDA direct assay; ISO sequence orthology

Genes annotated directly (8):
- GNAS (GNAS complex locus): IAGP from ClinVar PMID:25741868
- SLC34A1 (solute carrier family 34 member 1): ISO PMID:18835926; ISO PMID:20418498
- KL (klotho): EXP from CTD PMID:17710231
- GALNT3 (polypeptide N-acetylgalactosaminyltransferase 3): EXP from CTD PMID:17710231; IAGP from ClinVar PMID:15133511; IAGP from ClinVar PMID:25741868; 1 more
- PTH (parathyroid hormone): EXP from CTD PMID:12399635; IDA PMID:23211335; ISO PMID:23548309
- POC1A (POC1 centriolar protein A): IAGP from ClinVar PMID:25741868
- FGF23 (fibroblast growth factor 23): EXP from CTD PMID:17710231
- ACVRL1 (activin A receptor like type 1): IAGP from ClinVar PMID:12700602

Disease: hyperphosphatemia
A phosphorus metabolism disease characterized by hyperphosphatemia and abnormal deposits of phosphate and calcium in joints and soft tissues, results from abnormal phosphorus metabolism and has material basis in mutations in the FGF23, GALNT3 or KL gene.
Identifier: DOID:0050459
Synonyms: hyperphosphatemias
Parent terms: is a phosphorus metabolism disease
Child terms with annotated genes: hyperphosphatemic familial tumoral calcinosis (3)
